microRNA set: regulation of keratinocyte proliferation
Species: Mus musculus
Database: miEAA, miRPathDB GO Biological process mature

microRNAs (12):
mmu-miR-135a-5p mmu-miR-135b-5p mmu-miR-23a-3p mmu-miR-23b-3p mmu-miR-34a-5p mmu-miR-34c-5p mmu-miR-449a-5p mmu-miR-449b mmu-miR-449c-5p mmu-miR-511-5p mmu-miR-532-5p mmu-miR-582-5p
